Gene set: CEBPB 20176806 ChIP-Seq THIOMACROPHAGE Mouse
Species: Mus musculus
Database: Enrichr library ChEA 2022
Study: PMID:20176806
Set type: target genes near binding peaks of a transcription factor in ChIP experiments
Resource: https://maayanlab.cloud/chea3/

Genes (1189):
Abca2, Abcc3, Abhd15, Abhd3, Abhd5, Abtb2, Acbd4, Ache, Acoxl, Acta2, Actr3, Acy1, Adamts6, Adamts7, Adamtsl5, Adcy9, Adh4, Adipoq, Adipor1, Adora2b, Adrb2, Afg2a, Agbl3, Agbl5, Ager,
Agpat1, Agpat5, Ahnak, Aim2, Aip, Akna, Aldh3b1, Alkbh5, Allc, Alox12, Aloxe3, Alpk3, Ambp, Amd1, Amt, Amz2, Anapc1, Anapc11, Ank1, Ank2, Ankrd34c, Ankrd40, Ankrd42, Ankrd45, Ankrd49,
Ankrd52, Ankrd6, Anln, Ano6, Anp32e, Anxa3, Anxa6, Anxa9, Ap2b1, Ap2m1, Apobec1, Apof, App, Appbp2, Aqp3, Aqp8, Aqp9, Arf5, Arhgap26, Arhgef11, Arhgef2, Arid3a, Asap1, Asgr2, Ash1l,
Aspg, Asxl2, Atad5, Atcay, Atf3, Atf4, Atg4d, Atmin, Atoh7, Atp11a, Atp13a2, Atp13a3, Atp2b1, Atp6v1c1, Atp6v1f, Atp8a2, Aurkb, Avpi1, Azgp1, Azin1, B3gnt3, B4galt3, B4galt6, B9d1, Bace1,
Bace2, Bad, Bahd1, Baiap2, Baiap2l1, Batf2, Batf3, Bccip, Bcl2l1, Bcl2l10, Bcl2l13, Bcl6b, Bco2, Best1, Bglap, Bhlhe23, Bhlhe41, Bin1, Brd2, Brf2, Btbd17, Btbd2, Btn1a1, Btn2a2, C1qtnf1,
C1qtnf4, C1rl, C1s1, C2cd4c, C4b, Cacna1s, Cacna2d3, Cacnb1, Cacybp, Cadm3, Calb2, Calca, Camta2, Cant1, Capn11, Capn2, Caprin2, Capza2, Carm1, Carns1, Casp1, Casp4, Casp6, Catsper4, Cbfa2t3,
Cbr1, Cbx1, Cbx4, Cbx8, Ccdc122, Ccdc158, Ccdc28b, Ccdc69, Ccdc86, Ccdc88a, Ccl1, Ccl2, Ccl4, Ccl7, Ccnb1, Ccndbp1, Ccnf, Ccr3, Cct4, Cct7, Cd28, Cd300a, Cd300c, Cd300lb, Cd302,
Cd47, Cd79b, Cd9, Cdc25a, Cdc25b, Cdc42se1, Cdc6, Cdca2, Cdca5, Cdh15, Cdh16, Cdh23, Cdh3, Cdk17, Cdk2ap2, Cdkn3, Cdnf, Cdo1, Cebpb, Cebpe, Cela1, Cela2a, Celf5, Cep170, Cfl1,
Cgref1, Chchd6, Chd2, Chia1, Chpt1, Chrm3, Chrna9, Chst12, Chst3, Chst5, Churc1, Cimip2b, Cish, Ciz1, Ckap2l, Clasp1, Clcf1, Clcnka, Cldn23, Clec12a, Clec12b, Clec4d, Clec4e, Clec5a, Clic6,
Cln8, Clps, Cmas, Cnih4, Cnot8, Cnpy2, Cnr2, Cog8, Col10a1, Col1a1, Col23a1, Col27a1, Col7a1, Commd5, Cops4, Coq2, Coq9, Coro1b, Cox15, Cox6a1, Cox7a2, Cpeb4, Creb3l3, Creb5, Creg2,
Cripto, Crygd, Cs, Csf2rb, Csgalnact1, Csnk1g1, Csnk2a2, Ctnnbip1, Ctrl, Ctsk, Ctu2, Cuedc2, Cul2, Cwf19l2, Cxcl16, Cxcr1, Cxcr5, Cxcr6, Cyp17a1, Cytip, Daxx, Dbnl, Dcaf15, Dclre1c, Dcun1d3,
Ddit3, Degs1, Derl2, Dgat1, Dgkz, Dhps, Dhrs13, Dhrs2, Dhrs7b, Dio3, Diras2, Dlc1, Dlgap2, Dlgap4, Dlx2, Dmp1, Dnajc28, Dnajc5, Dnajc7, Dnase1l2, Dnmt1, Dock5, Dock8, Gpt, Dpep2,
Dpp3, Dpp8, Dpys, Dqx1, Dram1, Drg2, Dse, Dspp, Dtl, Dtnbp1, Dtx4, Duox1, Duoxa1, Dusp1, Dusp12, Dusp16, Dusp28, Dvl2, Dynlrb1, Dyrk3, Dzip1, Ebag9, Ecel1, Ecscr, Eeig1,
Efemp2, Efna2, Egr2, Ehd1, Eif2ak2, Eif2ak3, Eif2ak4, Eif3b, Eif3g, Eif3j1, Eif4a1, Elavl3, Enkur, Eno3, Enpp4, Entpd7, Eny2, Epas1, Ephb3, Ephb4, Epm2aip1, Eps8l1, Etv6, Evi2a, Evi5l,
Ewsr1, Exoc6, Exosc4, Extl1, F10, F7, Fabp12, Fabp5, Fabp9, Fads1, Faim2, Fam120a, Fam3b, Fam53a, Fam76a, Fanca, Fancl, Fas, Fblim1, Fbxl12, Fbxl6, Fbxo22, Fbxo24, Fbxo34, Fbxo41,
Fbxo47, Fbxo48, Fcgr2b, Fcrla, Fdxr, Fen1, Fgd4, Fgfbp3, Fgl2, Flrt3, Flywch1, Fmnl1, Fmnl2, Fnbp1l, Fnip2, Fosl1, Foxj1, Foxl2, Foxo1, Foxo3, Fpgs, Frg1, Frmd8, Fscn2, Fxyd4,
Fyco1, Fzd7, Gabarap, Gabarapl1, Gabpb2, Gadd45a, Gadd45g, Galnt10, Galnt14, Gan, Ganc, Gapdh, Gar1, Gart, Gas2l3, Gas7, Gata5, Gbgt1, Gbp2, Gbp4, Gcc2, Gchfr, Gcnt1, Gcnt2, Gcnt3,
Gemin8, Gfm1, Gfpt1, Gfra1, Gga1, Gga3, Gja10, Gldc, Gltp, Gna13, Gnai3, Gnaq, Gnat2, Gnb3, Gng3, Gon4l, Gp5, Gpbar1, Gpc3, Gpm6b, Gpr137c, Gpr3, Gpr61, Gpr84, Gprc5c,
Gpsm1, Grb2, Grin3b, Grina, Grip2, Gsdma, Gsn, Gstk1, Gstm2, Gtf2b, Gtf2e2, Gtf2h4, Gtf3c2, Gucy2c, Haao, Habp4, Hax1, Hcrt, Hdhd3, Hes5, Hes7, Hexim2, Hhex, Hmg20b, Hmgb1,
Hmgcs2, Hnrnpf, Hnrnpk, Hnrnpul2, Hs3st2, Hsd17b2, Htra2, Hvcn1, Ica1l, Ifi30, Ifrd2, Ift20, Ift57, Igf2bp2, Igfbp7, Igsf9, Ikzf1, Il10, Il10ra, Il15ra, Il17b, Il17re, Il1r1, Il20rb, Il27ra,
Il3, Ing1, Ing3, Inpp4b, Inpp5k, Insrr, Ip6k3, Ipp, Iqcc, Irf5, Islr2, Itga7, Itga8, Itgb2, Itm2b, Itpkb, Itprip, Itpripl1, Itsn1, Jmjd6, Jmjd8, Jph2, Kank3, Kcnab3, Kcne2,
Kcnk5, Kcnn3, Kctd5, Kdg4, Kdm6b, Kdr, Khk, Kif1b, Sco1, Klf6, Klhdc10, Klhdc9, Klhl23, Kng1, Kras, Lamp1, Larp1, Larp4b, Lcp2, Ldb1, Lect2, Lfng, Lilrb4a, Lime1, Lin28a,
Lin54, Lipc, Lman1l, Lmnb2, Lmo4, Loxl3, Lpxn, Lrrc8c, Lrrk1, Lta4h, Ltbp4, Luc7l, Ly6e, Lyn, Lyrm7, Lyst, Lzic, Maea, Magohb, Maml1, Man1b1, Man1c1, Manbal, Map3k11, Map3k14,
Map3k3, Map4k2, Map4k5, Ebf3, Mapre3, Marveld1, Marveld3, Matn3, Matn4, Mbd2, Mc1r, Mcam, Mdfic, Mdk, Med20, Med30, Med9, Mertk, Hgf, Met, Metrnl, Mettl13, Mex3b, Mgat5, Mgrn1, Mif4gd, Mip,
Mis12, Mks1, Mlec, Mllt1, Mllt11, Mlxip, Mmp12, Mmp13, Mmp21, Mmp27, Mmp28, Mmp8, Mnat1, Mnt, Mpg, Mphosph9, Mpo, Mpzl2, Mrc1, Mrgprx2, Mrpl11, Mrpl21, Mrpl28, Mrpl33, Mrpl35,
Mrpl55, Mrps10, Mrps18a, Ms4a7, Mtbp, Psap, Mthfd1l, Mtmr11, Mtmr4, Mtmr6, Mto1, Mtrf1l, Mxi1, Mxra7, Myb, Mycbpap, Myd88, Myl6, Myl6b, Myo1a, Myo1c, Myo1e, Myo1g, Naa25, Nae1, Naglu,
Nags, Nap1l1, Nasp, Nat10, Nbeal2, Ncf4, Nckap1l, Nckipsd, Ncoa6, Ndrg3, Ndrg4, Ndst1, Ndufa11, Ndufs8, Neu2, Neurl4, Nf1, Nfat5, Nfe2, Nfkbil1, Ngef, Nherf1, Nhlh1, Nhlh2, Ninj1,
Nkd2, Nlrp3, Nlrp5, Nme2, Nmnat1, Nod1, Nod2, Nol7, Nos2, Notch1, Notch3, Npas2, Nphs2, Npl, Cnp, Nptn, Npy, Nqo2, Nr3c1, Nr4a3, Sf1, Nt5c, Nuak1, Nudc, Nudt15,
Nufip2, Ogfod2, Ogg1, Olr1, Ooep, Orm2, Os9, Osbpl8, Oscar, Osm, Ovol2, Oxct1, Oxr1, P2rx3, P4ha1, Pabpc1l, Papln, Paqr7, Pcbp2, Pcdhga5, Pcdhgc4, Pcid2, Pck1, Pcsk1, Pcsk7,
Pcsk9, Pcyox1, Pdc, Pdcd1lg2, Pde6h, Pdhx, Pdia4, Pdlim4, Pdrg1, Pds5a, Pdxp, Pef1, Peli1, Per1, Pex3, Pfdn5, Pgk1, Pglyrp4, Phf12, Phf14, Phf23, Phgdh, Phlda1, Phospho1, Pi15,
Pigm, Pigv, Pigw, Pigx, Pik3r5, Pim3, Pip5k1c, Pip5kl1, Pirb, Pisd, Pitpna, Pitpnm1, Piwil4, Pla2g2e, Pla2g3, Pld1, Pld2, Plek, Plekhf2, Plekhg6, Plekhh1, Plekhm1, Plekho1, Plxna1, Pm20d1,
Pnma3, Pnpt1, Pold4, Poldip3, Pole, Polr1a, Rbp7, Polr3gl, Polrmt, Pom121, Ppa1, Ppan, Ppargc1b, Ppia, Ppil6, Ppip5k2, Ppme1, Ppp1r13b, Ppp1r14b, Ppp1r14d, Ppp2r3c, Pprc1, Prcp, Prkd3, Prnd,
Prox2, Prr11, Prr13, Prr15l, Prr3, Prss23, Prtn3, Psmb6, Psmd9, Ptges, Ptgis, Ptms, Ptp4a1, Ptpn13, Ptpn2, Ptpro, Pygb, Pygo1, Qtrt1, Rab17, Rab20, Rab37, Rab3il1, Rab42, Rab43,
Rab4a, Rab8b, Rac1, Rapgef6, Rapsn, Rasgrp2, Raver1, Rbks, Rbm34, Rbm47, Rbpms2, Rcn1, Rcc1, Rcc2, Rchy1, Rcn2, Rd3, Rdh11, Recql5, Reep5, Rela, Rell1, Ret, Rfx2, Rgs1,
Rgs19, Rhbdl1, Rhobtb3, Rhoh, Rhot1, Rnd1, Rnf166, Rnf180, Rnf24, Rnf26, Rnft2, Rock2, Romo1, Ror1, Rpe, Rpia, Rpl10a, Rpl3l, Rpn1, Rprd1b, Rprd2, Rps14, Rps19bp1, Rps24, Rrp1,
Rtn4, Rtn4rl1, Rtp2, Rufy1, Rufy4, Runx1, Rxrb, S100a4, S100pbp, S1pr4, Sack1f, Sall1, Saxo6, Scarb1, Scgb1a1, Scin, Scn3b, Scoc, Sctr, Sdcbp, Sdhaf2, Sdk2, Sdr42e1, Sec14l5, Sec16a,
Secisbp2, Sell, Sema3b, Sema3f, Sema3g, Semg1, Senp2, Senp3, Serpina12, Serpina9, Serpinb2, Serpinb5, Spic, Serpinb7, Serpinc1, Serpini1, Set, Setd5, Setdb1, Sf3b4, Sgsh, Sgtb, Sh2d2a, Sh3bp5l, Sh3gl3,
Sh3pxd2b, Shd, Shisa5, Siglec1, Sin3b, Sipa1, Sipa1l3, Ski, Slamf9, Slc16a10, Slc1a2, Slc20a1, Slc22a7, Slc25a11, Slc25a24, Slc25a25, Slc25a45, Slc26a2, Slc29a3, Slc30a2, Slc35a4, Slc38a10, Slc38a2, Slc39a7, Slc3a2,
Slc46a2, Slc4a9, Slc61a1, Slc6a18, Slc6a4, Smad3, Smarca5, Smarcc2, Smarcd1, Smarcd2, Smcr8, Smyd3, Snapc2, Snapc5, Snrpc, Snrpe, Snx20, Snx22, Soat1, Soat2, Son, Sox6, Sp140, Spag4, Spata7,
Spatc1, Spint4, Spon1, Srf, Srpk1, Srprb, Srrm2, Ssb, Ssh2, Ssh3, Sst, St3gal4, St6gal1, St7, Stambpl1, Star, Stat4, Stat6, Stbd1, Stk11, Stk36, Stox2, Stx11, Stxbp6, Sync,
Synj2bp, Syt11, Taf15, Taf1b, Taf1d, Taf5l, Tagln, Tars2, Tatdn2, Tatdn3, Tbc1d10c, Tbc1d14, Tbc1d22a, Tbc1d23, Tbc1d5, Tbc1d8, Tbx21, Tbxas1, Tcf12, Tcf25, Tcn2, Tdrd7, Tdrd9, Tekt3, Tex14,
Tfrc, Tgfb2, Tgfbr1, Tgfbr3, Tgif1, Tgm1, Tgm5, Thbd, Thbs1, Thoc1, Thra, Thumpd2, Tigd4, Timm22, Tlr1, Tlx2, Tmbim6, Tmc8, Tmcc1, Tmcc3, Tmed7, Tmem109, Tmem115, Tmem126b, Tmem134,
Tmem144, Tmem216, Tmem229b, Tmem231, Tmem53, Tmem72, Tmigd1, Tmod3, Tmpo, Tmprss7, Tmprss9, Tmx4, Tnfaip3, Tnfaip8, Tnfrsf11a, Tnfrsf1a, Tnfsf12, Tnfsf13b, Tnfsf15, Tnip1, Tnip2, Tnnc1, Tnrc6b, Tnxb, Tomm20,
Tomm20l, Tomm6, Tppp, Tpsb2, Tra2a, Trappc4, Trem2, Trex2, Triap1, Trib1, Trim14, Trim16, Trim46, Trim75, Trim8, Trio, Trmu, Trpv2, Tspo, Tst, Ttc19, Ttc24, Ttc33, Ttc39a, Ttc39c,
Ttc9c, Ttl, Tuba1a, Tuba1b, Tuba1c, Tubd1, Tulp4, Twf2, Txlna, Txnrd3, Tyw2, Ubash3b, Ubb, Ube2n, Ube2v1, Ube4b, Ubl3, Ubtd1, Ubxn1, Uck2, Ugp2, Ugt1a1, Ugt1a10, Ugt1a9, Unc45b,
Unc5a, Unc93b1, Unk, Uros, Usf1, Usp21, Usp27x, Usp48, Vamp5, Vangl1, Vash2, Vasn, Veph1, Vim, Vopp1, Vps11, Vps28, Vps35, Vps37c, Vsig8, Vwa3a, Vwf, Wdr11, Wdr18, Wdr19,
Wdr24, Wdr31, Wdr70, Wdr90, Wdsub1, Wee1, Wfdc11, Wipf2, Xbp1, Xkr7, Xpa, Xpo5, Ybx2, Ythdf1, Zap70, Zbtb1, Zbtb25, Zbtb8os, Zc3h14, Zdhhc18, Zdhhc5, Zer1, Zfp14, Zfpm1, Zfr2,
Zhx1, Zhx2, Zkscan3, Zmat5, Zmynd8, Znrf2, Zp3, Zranb3, Zscan10, Zzef1, Zzz3
